# primary piRNA processing

Organism: Sus scrofa
Source: Gene Ontology annotations
Aspect: biological process
Evidence codes: IBA biological aspect of ancestor; IEA electronic annotation

The process involved in converting precursor piRNAs into non-overlapping, contiguous primary piRNAs (approximately 24-30-nt piRNAs with a preference for a 5' uridine (U) via the endonucleolytic activity of cytosolic PIWI. This may include pre-piRNA maturation of 3' ends by trimming and 2'-O-methylation.

Genes annotated directly (2):
- PIWIL1 (piwi like RNA-mediated gene silencing 1): involved in, IEA
- TDRD12 (tudor domain containing 12): involved in, IBA

Identifier: GO:0140990
Parent terms: is a piRNA processing
